Organism: Arabidopsis thaliana
Source: AGRIS AtRegNet (part 1 of 6)

DAP-seq targets, PMID 27203113 (14640):
ATN, AT5G22310, DRT100, AT4G21500, AT5G38460, AT1G54010, CYP86A2, AT4G11170, EB1a, AT3G17155, NAC094, AT1G50750, AT4G00890, AT2G24060, AT3G59800, AT2G16881, AT3G54160, AT3G45750, AT4G14470, AT3G32400, AT1G02620, AT1G76280, GLR1.1, GIF3, AT3G24610,
DEL1, AT4G37880, SUVH1, QWRF3, AT3G33055, AT4G25980, AT1G57790, ABCB21, AT5G11990, AT2G05930, AT1G36230, HDA7, AT5G34871, AT1G22882, AT5G38440, AT3G44280, AT1G10750, MUR1, CRF12, PDF2, ECT11, AT4G19780, AT4G19060, AT3G22436, AT3G44820,
AT2G36570, AT2G14790, PYL10, AT2G05920, AT3G27400, AT4G38950, AT4G26680, AT4G14020, AT3G23530, AT2G46670, CHX3, AT4G11400, CYP71B20, RanBPM, AT2G30780, AT5G53150, LBD9, OFP1, AT5G09620, AT3G63210, AT3G54040, MIR169k, IDD16, EXPA15, ASB1,
AT1G69350, EMB2813, AT5G50050, MAF5, AT1G33510, AT1G69252, TRM9, AT5G66370, AT4G02160, AT2G05845, AT1G32250, AT5G20736, AT1G53210, AT5G19165, AT5G19172, CHX11, AT4G10630, AT1G77890, AT2G44290, SDN1, AT2G41820, BCA6, AT1G27820, CSTF77, AT5G48650,
AT1G03210, AT4G08035, AT5G10625, AT1G79570, TIC110, AT3G62040, AT1G75210, EHB1, AT5G49860, CEN2, ECA2, UMAMIT24, AT2G19200, AT4G19191, AT5G53790, AGP21, AT4G04650, ASY2, AT1G49100, AT2G04037, AT4G17990, MTM2, AT3G58760, AT2G44860, ASP4,
AT2G41480, AT1G63220, ZIP7, PP2-A7, AT5G35525, AT1G15970, AT1G13830, AT3G17380, AT1G13930, ULP1B, AT3G05220, AT4G08340, AT1G28570, AT1G72790, AT3G15980, GAPA-2, AT4G04340, AT4G02480, AT4G34065, NHX8, AT4G10895, AT5G42053, AT5G45500, AT5G03180, AT2G28540,
AT3G16800, AT3G27480, NDT1, AT2G07042, AT5G51920, LBD39, PIRL6, TCP14, AT3G58610, AT1G77682, AT3G58550, AT3G13990, AT2G13830, TPPB, AT3G32340, AT1G49580, AT3G02620, AT4G02690, AT5G35753, HST, AT1G10865, AT2G36340, AT5G09225, SUS4, PEN2,
AT4G14980, AT2G44670, MLP328, AT3G48480, XK-2, AT4G25070, CDF1, NF-YC6, AT5G48780, AT5G45095, AT1G63105, BBX30, AT3G44610, AT1G36920, AT2G07716, AT2G34320, AT1G47606, AT3G43546, BEE2, HEI10, NAGK, NP3, TBL24, AT5G33270, AT1G02210,
AT5G02590, AT1G03820, AT5G44005, DRIP1, EMB2763, LSH10, EXPB6, AT5G28664, AT5G45480, AT2G43141, AT4G29110, STN1, GSL04, ATRPAC42, AT1G53660, AT4G29480, AT2G14900, AT1G77480, CRK24, AT1G21340, AT1G66720, AT3G23650, AT4G10550, AT1G63200, CBSX6,
AT5G40640, AT5G04885, LCR19, AT4G33780, AT2G07600, AT2G14420, AT3G42860, AT3G19810, SGR9, AT2G01422, AT1G68580, AT2G20690, AT4G13360, AT3G51370, FUT4, HCF101, AT1G16040, AT1G10705, AT4G34555, AT1G71970, AT2G25320, AT3G21690, HUA1, GAS41, AT1G24140,
AT5G29624, AT3G47875, AT3G32475, SNRK2.10, OEP7, AT2G10160, AT1G27300, AT3G07280, AT4G05632, AT5G45630, AT1G36950, AN3, LCR5, ATHXK4, AT3G02360, GSTU5, AT2G01900, AT2G28720, XLG2, AT1G60060, AT5G19740, PYD2, PMT6, AtCDC48C, AT4G35720,
AT5G66580, HCF164, AT1G37057, AT4G16807, MSS1, AT4G04180, MYBC1, AT3G06160, AT3G45120, AT5G52050, AT5G28885, PLP8, AT3G48298, AT4G02610, AT4G03824, AT5G11850, AT3G29185, AT1G09400, AT1G36390, AT1G67530, AT4G19740, PGM, AT2G38900, AT3G61700, AT3G08650,
AT2G12510, CPK18, SNAP33, EMB2816, AGO5, AT5G04235, PG1, MIR824, AT4G21865, AT4G30500, AT2G13431, AT5G50915, AT3G50620, ALDH2C4, AT3G31450, AT4G13000, AT5G20120, AT5G61120, AT2G26380, NPH4, BGLU47, AT1G73780, AT5G11500, AGL57, RR21,
AT5G11130, AT5G12920, NHD1, AT5G44582, AT1G80620, AT5G53960, AT5G65240, AT3G09405, AT5G52710, EMB3011, AT5G11240, AT4G29580, CHB3, SADHU1-2, AT5G47229, BGLU8, AT2G06080, AT1G21440, TMK1, AT2G44280, HB32, AT5G16550, AT2G19090, AT1G34640, AT1G77810,
AT3G07760, CASP5, CYP705A28, AT5G34828, NRPD1A, CLE8, AT2G27090, AT4G17440, AT4G10520, AT4G05575, AT3G19560, HDG12, AT5G57400, AT3G33565, AT3G12590, CYP78A8, MMZ3, AT4G26483, GUS3, AT4G27740, AT3G45525, AT5G60190, AT1G20180, SPL10, AT3G54290,
AT3G30705, AT5G38540, AT1G77640, NAC100, JLO, AT1G09645, IDL4, AT5G53420, AT5G48750, PRMT3, TIN1, ACL5, GATL5, AT5G34860, ADAP, AT5G44090, AT5G25840, GRIK1, AT2G20723, AT2G04170, ECT9, AT4G27090, AT5G32678, AT3G28620, AT2G46900,
AT3G56390, CBL2, AT3G27320, AT4G07524, PDE331, SNF4, AT3G32035, AT4G07825, AT3G53190, AT2G37900, AT5G58100, TET15, PDE135, MYB29, AT1G07650, AT1G18610, AT5G08770, KP1, PDE337, AT5G42770, MIR319b, AGL72, AT1G27200, AT2G05910, AT4G09875,
FIO1, DXR, AT1G31370, AT3G22080, FOA1, AT1G17500, AT2G28360, ABI1, AGL55, AT5G02480, YSL3, AT3G56050, FUT11, AT2G01755, AKR4C8, AT4G06489, EPF1, AT3G43690, AT2G18480, UGD2, RALFL22, AT1G21830, G6PD4, NHX1, ATG18G,
AT4G02482, MAF3, AT1G31163, RALFL12, Fes1A, AT5G03560, PAC1, AT3G26742, AT3G28040, AT4G16030, STL2P, AT5G53486, CYP722A1, AT3G60660, PUX2, AT4G05160, AT3G56720, AT1G23070, AT1G61620, AT1G15350, AT1G16940, LARP1c, AT3G32405, AT5G43310, AT5G47050,
AT4G03950, GATA4, LURP1, AT5G33315, DXPS3, RAB8, EMB93, RGA1, AT3G42220, AT5G25800, AT4G16000, CYP81D2, AT1G51720, GLR2.1, AT5G42170, AT4G24530, NAC061, ABCG3, AT2G16340, AT4G39952, AT5G11610, AT3G10610, AT5G47180, AT2G27780, AT1G61750,
AT2G42140, AT5G10900, scpl6, AT1G62981, GLYI7, AT2G06770, LRX3, AT3G42178, AT5G46013, AT2G28690, AT1G17150, AT5G38197, AT2G13851, AT1G43150, AT1G21730, AT4G07850, AT4G28800, MIZ1, AT1G29952, AT5G15110, EMB269, AT4G24820, AT4G15690, AT1G32460, AT1G24686,
LAC8, AT3G43110, MAPR3, AT5G02050, ACA2, AT4G17150, AT4G06519, AT3G56590, AT1G12660, AT1G22100, CPK28, LBD5, AT1G57810, OTP51, ENODL16, AT5G48515, ARA4, GID1C, AT1G27135, AT5G07910, AT1G29965, AT5G17847, AT1G54430, AT5G17190, UGE1,
HR3, AT3G24690, EXPA17, TRM13, AT5G35720, LCR7, AT3G15935, AT1G28280, HSFA6B, AT3G25870, MIR172a, AT1G33480, AT3G45820, TRM15, MPK18, AT3G58470, AT3G52710, AT1G35110, PGL5, MIR418, DUF8, AT5G28010, AT1G33880, AT5G65130, AT3G25400,
DOT2, AT1G75760, AT4G17910, AT1G65342, AT4G16580, AT5G26622, ACS8, AT2G04865, AT2G10620, AT5G60548, AT1G20550, AT3G29105, CKS1, ATWHY2, RAX2, RUL1, SOS2, AT5G20090, AT5G35111, SHB1, 4CL5, AT4G05018, DEG2, XYP2, AT5G08520,
AT2G26690, SERK1, AT5G58000, AT5G18190, AT1G31430, AT3G18020, CYP79B2, RS41, ABCB25, DXPS1, GBF1, AT2G33435, ZIP3, AT1G31690, AT2G01410, AT5G24200, AT1G23880, TIC, AT5G35280, CSLD6, LOX1, NAC074, UFO, AT3G52740, ESP1,
NdhL, GLDP1, AT1G55615, AT1G18680, MYB64, AT5G24430, SKIP5, AT1G77160, NRT2.3, IPT1, AT3G06830, AT3G43635, AT1G77670, AT5G06790, AT1G33100, SETH2, AT3G30300, DCL3, GolS6, REV7, AT5G10710, DHS, UBA1A, CPD, AT5G20225,
AT2G11150, MIR394a, AT4G03635, AT5G62150, GA2OX6, AT5G15010, AT2G41360, AT5G07730, AT5G15140, AtS40-3, AT4G07666, AT3G23605, FAB1D, AT1G54200, FDH, AT1G43000, ORC5, CDS4, AT5G13030, AT4G10410, CSA1, AT3G55550, AT4G35295, AIF1, AT4G35810,
SPL7, ATS1, AT1G22110, HB51, ASY3, AT2G41960, AT2G13280, AT3G62010, AT1G67792, MIR862, GATA5, AT4G20180, SYP52, BEL10, AT1G51620, AT2G20320, PP2AA2, CORI3, AT2G07790, AT2G14280, AT4G13650, AT3G26820, ARR7, ZPR4, AT3G02590,
AP2, CNBT1, FAR5, SK41, AT2G36650, FLA17, AT3G58880, AT2G41600, AT3G49480, DGL, ROC5, AT5G58280, AT1G56610, AT5G54560, AT5G44910, AT2G14206, AT2G30362, AT5G57181, AT5G14770, AT2G20760, AT4G15270, ADF10, AT5G44680, AT2G25790, RLP38,
ATCTH, AT1G31935, AT5G37940, TCP12, BLH1, AT2G23960, UMAMIT32, AT2G16690, GA3OX1, MSBP1, HA1, AT4G11175, AT2G23860, AT3G49650, AT5G66053, AT4G24840, AT4G15755, AT2G16410, MIR157b, AT3G02080, ABCA9, MLO8, BRK1, LHCB2.1, EMB3006,
AT3G10180, BRX-LIKE3, AT5G66180, ZFN2, GSTU16, AT4G10530, MLH3, AT5G22760, AT1G68238, AT2G15280, AT3G46910, AT5G36226, DPE1, MLO9, AT5G36903, FAF3, GAE6, AT3G51720, AT5G22545, PAN, AT2G41835, TIM8, RAP, MOD1, SPL,
IAR4, CHIA, AT2G04820, AT3G44330, AT2G36720, APL4, AT3G28985, BGLU36, AT4G28200, NIP2;1, AT1G32020, AT5G27370, AT4G35940, MEE29, ESR1, AT5G56790, AT1G65710, MIR395a, SIR, CYP81D1, AT1G28400, AT2G07070, ABCG29, AT1G50970, AT1G13240,
STRS1, AT5G35732, AOAT2, DAD2, CAD1, FATB, AT5G47790, ABCB1, AT1G65190, LECRKA4.3, AT5G19090, MAN7, AT1G44120, NRPB11, AT5G50120, AT4G16830, CZF1, ECT4, AT5G14610, AT5G19430, AT5G57887, AT5G34862, PRN, AT2G41170, AT1G30690,
AT2G12408, AT4G13150, AT4G14330, AT2G14255, AT2G20597, AT3G11580, AT3G53690, AT3G60710, AT4G26290, CGLD27, AT3G54804, AT4G12450, ECA1, SFR2, ProT3, PSK3, XTH14, CMT1, LTP2, AT3G32902, AT1G77840, AT2G30310, AT3G46570, AT1G15920, CRY2,
AT5G33898, AT3G30211, AT5G06380, ROT3, AT3G43870, Haspin, AT5G16680, AT5G35207, AT2G13706, AT5G37795, AT4G18280, AT5G25475, AT2G41250, PUP9, AT5G01800, AT5G63680, RABA1f, AT4G27435, AT3G12850, JAL23, AT4G36530, AT2G30740, TPPJ, MEF29, PMT5,
AT1G80400, AT1G75190, AT1G36490, AT4G11210, AT1G47900, AT4G10414, AT1G56418, AT1G78910, AT2G36500, PIRL4, AT4G14200, AT2G31560, AT1G21670, AT1G66090, AT4G36790, AT2G44210, AT5G04550, AT4G17310, UGT73C6, AT5G01380, RGF3, AT4G25030, AT4G19500, AT1G65130, AT4G07750,
AT4G22520, GOA, AT3G10585, GLX1, AT2G07520, AT4G04000, PAS1, TPS04, AT3G24740, AT5G33200, AT3G06890, RNR2A, emb1692, AT2G22200, AT1G57840, MSI1, CYP705A4, AT5G28491, AT2G34670, AT1G67890, AT2G15150, CHI, LCR54, MAPKKK9, CYP710A1,
CAX3, AT2G38330, AT3G61560, RGL2, NTMC2T6.1, FK, SPH1, GALS2, EMB2758, AGL8, AT5G34920, AT2G44770, ORP4C, PPR596, GILT, PP2-B6, MAP2A, AT3G25670, AT3G06760, LCR85, AT1G28180, AT5G49120, AT5G63100, PWD, AT1G75170,
AT5G14890, GS2, PDLP8, AT1G76510, XYL4, AT5G14940, AT4G12510, COPT3, CSN6B, AT3G21040, AT1G61370, HSP81-3, AT3G61270, LAG1, AT5G65495, AT5G37890, PAO2, AT5G52020, RAD23D, AT5G64150, UNE10, DYL1, ASL1, PHT4;2, SCL3,
AT3G30410, ABCG42, GFA2, AT5G28880, WOX4, HOL3, AT2G32310, MIS12, AT2G45940, J8, ERF4, AT3G52072, AT2G36370, AT2G05640, AT3G45248, AT2G42990, AT4G34975, AT1G25472, AT2G03960, CCP3, AT5G45210, ENGase85A, AT2G25460, MLO10, AT5G12450,
AT5G58120, AT1G58007, AT1G20380, AT1G35170, AT5G10525, ST2A, PAP1, AT2G45390, AT3G30247, APS2, TRFL6, AT2G02900, NPGR2, PLDP2, VLN5, AT1G47980, AT2G12050, ILA, AT5G08660, AT1G66245, PAP17, AT4G38370, KUP9, AT3G07450, GATA15,
AT3G21680, ABCG23, AT1G50380, APR1, AT5G50100, AT4G08820, AT5G08270, AT2G13410, AT2G33010, AT4G06571, AT1G12190, AT1G68920, MPK7, AT5G29890, AT1G05920, SBH1, SEX4, AT2G11830, AT3G29130, AT1G77610, AT1G21150, AT4G09070, AT1G08050, MEF3, AT3G11760,
OFP12, AT3G28820, IBR3, AT4G20160, AL7, AT3G49100, PUX4, AT2G29020, AT2G40070, AT2G24280, AT1G58025, HDG3, ERD10, FUT3, AT1G72220, CM1, AT1G14910, ZAC, AT3G22070, AT5G55510, AT2G14180, AT2G12450, AT4G27720, AT1G72820, AT4G00960,
AT1G63100, AT4G39900, AT4G06595, PUB15, PI-4KBETA2, RHA2B, AT4G35820, HK5, TOC64-III, AT4G35130, MAPKKK7, ML3, AT5G66658, AT5G11840, AT2G10611, AT5G40860, AT2G24700, EMB1030, AT3G46875, AT5G23955, AT5G38370, AT1G34680, AT3G57720, AT3G17152, SK32,
AT4G25690, AT1G67910, AT1G21160, AT3G43521, NTT, ILR1, AT1G11030, AT5G55660, AGP9, AT3G27870, SK7, SAP, MCM2, SFP2, AT1G21400, AT4G09012, AT5G24220, RTFL2, AT4G34600, AT2G11320, AT1G62330, AT5G20670, SWEET2, DRM3, AT5G15560,
AT4G10540, AT2G03770, AT1G73700, AT1G44990, MKK7, AT2G29970, TOC120, AT3G54000, AT2G04650, AT3G43880, AT5G25615, AT3G30187, AT2G36835, AT3G47510, AT5G23900, ATMS1, AT3G30416, AT1G07660, AT3G15120, PGI1, AT1G25422, AT3G23360, AT2G16220, AT1G64100, AT5G11475,
FBH2, AT3G44440, NOGC1, ACA8, NAP5, TCP16, AT4G00467, AT1G60900, AT5G25310, AT1G26330, MYB113, AT1G21960, AT3G59720, XYL1, MAN5, AT2G16290, AT5G55100, AT1G44010, AT2G24755, AT5G57480, AT4G30770, AT4G21740, MES13, AT2G33360, AT2G38800,
MYB81, AT3G06778, AT2G14692, AT5G22490, AT3G28157, AT3G03270, AT2G25950, AT3G43436, AT2G23985, AT3G46270, scpl16, AT3G51057, AT4G23730, AT3G24450, AT4G13630, FWA, SCO1, AT2G04360, AT3G49030, AT1G48080, AT1G73620, AT1G69190, UMAMIT20, AT4G13450, PUP2,
APK3, AT2G07420, AT1G64730, AT5G39870, SHOT1, BZIP25, AT4G39360, HSP17.4, UGT72E2, AT1G24388, MLO12, AT3G19035, ATCHX7, APC8, GRP-3, AT5G14410, MAP65-5, AT3G42553, LTPG2, MSL6, AT4G28340, AT5G61997, AT1G04670, TIM, AT2G19940,
AT2G28750, AT5G15640, AT4G15620, AT1G30282, bHLH121, AT4G17140, PCR11, AT5G28644, AT5G50020, SYN2, BGAL9, TTN1, AT2G17860, AT1G72540, SOT7, SEC, AT1G02810, AT2G35155, ERD15, SVL1, AT1G67150, AT3G46720, WIH1, AT1G55460, AT4G18205,
AT5G38212, AHL1, AT3G25210, AT5G28690, ATOZI1, AT5G15200, AT4G10220, SAB, PUM5, AT3G51000, NDB1, AT4G18250, AT5G51770, AT2G46787, AT1G43575, SUS1, AT1G47460, AT3G61610, AT4G05523, AT1G31355, AT2G14270, COP8, AT5G44730, AT2G42550, AT4G26990,
AT2G19825, AT4G39345, AT1G36040, AT1G13920, PUM17, UGT75B1, AT4G29654, AT4G02425, AT5G47020, AT1G16550, AT3G29110, AT3G54550, AT3G45230, AT4G16680, BSL2, AT1G55820, ML1, AT3G44940, MGT7, AT1G69300, AVA-P2, AT1G51172, AT1G21140, AT5G01175, AT3G43230,
AT4G12065, CYP72A14, AT3G47120, EXPA6, AGD9, AT5G53780, AT2G09860, AT3G47050, MSRB8, AT2G24040, AT4G22120, TIFY7, GSTU27, MGT5, PEPKR1, PAS2, IDH-VI, AT2G06190, AT2G37030, TTL1, AT2G17960, HIPP25, AT2G19220, AT5G38650, PMT1,
AT4G34800, AT5G42690, CLC-B, AT3G19895, AT1G14990, OPT4, AT1G20970, AT3G41979, MSRA5, WAKL1, REM22, AT5G09770, PLL1, AT2G30115, AT1G65780, SP1L4, AT5G16610, AT1G57690, TLP1, AT4G14226, AT1G21300, AT5G67290, MIR863, AT1G46552, AT4G24977,
ATS3, AT1G13820, AT1G18871, PUB12, MYB13, AT1G49090, NRPD2B, AT4G18530, MSRB2, AT4G16140, PTL, AT4G26950, PDCB4, HAI2, AT1G54860, MES16, AT4G07460, AT3G61420, CDI, AT1G50390, PYR4, AT2G45710, AT4G04320, AT5G49448, AT1G76880,
AT1G79980, AT4G11310, AT2G38840, AT3G18350, AT1G17330, SPHK1, AT3G27250, BGAL2, AT3G56480, ATMAP4K ALPHA1, AT5G05420, EDR2, AT5G02910, AT3G29797, AT3G42850, AT4G02100, AT1G34740, AAP5, AT1G35270, AT1G53050, AT3G55430, AT5G62710, CYP71A13, AT3G05460, AT5G64880,
LOX5, AT1G36190, AT4G07820, LAX1, PIN4, AT1G14250, AT3G06145, HAF01, AT1G48010, AT3G11870, AT2G07110, PIP5K2, AT5G13560, AT1G08165, AT5G19750, GulLO7, AT5G50910, THO7, AT3G20650, AT3G13820, AT1G62650, AT5G05365, PTAC7, AT2G23890, PHYB,
ARF19, AT2G34330, AT1G14330, UBP18, AT1G09050, AT3G08660, AT2G16580, CKL13, UNE15, IDD14, AT3G44000, AT5G27470, AT1G43590, AT5G38700, AT2G32210, XBCP3, GBF2, AT2G01080, CYP71A27, SAT32, THA1, AT5G40700, eEF-1Bb1, AT3G25290, AT1G73610,
AT1G80020, ITN1, AT1G05070, UMAMIT11, AT2G06922, AT3G58165, AT1G72870, IDH2, IRX12, AT1G21525, NPY5, AT5G15815, MIR856, AT2G35220, SKS6, EDA12, SWC2, HB27, CDT1, AT5G20260, AT2G32360, RAP2.2, AT1G55680, AT2G37200, HTB2,
G6PD1, AT1G70030, mtACP2, AT3G47980, AT4G19829, GR1, AT3G25150, AT3G10990, AT3G49520, pBRP2, AT1G77500, IAA9, AT5G32450, AT4G17486, AT2G25590, AT4G04750, AT2G03920, NCBP, AT4G35733, LYM2, AT1G33230, AT2G03570, RLP44, WRKY25, AT2G27590,
AT1G33785, AT2G18570, GSTU20, MVD1, CXE20, AT3G56370, AT5G18640, AT1G32570, CYP94C1, AT5G06125, AT4G01575, AT2G34190, AT5G41310, AT3G15800, AT1G29080, OXS3, AT2G07580, AT2G23790, MIA40, IAR3, BEL1, AT4G29550, PSK5, AT3G57950, CRN,
RNL, AT5G60930, AT5G56440, BT4, AT2G45120, AT4G00893, AT3G12260, ABCG6, AT3G29187, AT4G04223, MCM6, AT2G36550, MAP70-2, AT5G05090, AT5G11360, AT3G30712, AT1G21090, AT1G16750, AT5G39390, PAP28, AT2G18150, AT3G47200, AT5G51055, AT5G20760, AT4G00356,
AOX2, CID13, AT4G30940, AT4G16460, AT4G16020, AT5G67630, AT2G07200, AGT3, AT1G35630, AT1G42816, AT5G37710, NCS1, BGLU29, ATRER1C1, AT2G24285, AT1G73770, NAC036, PP2-B12, AT4G39750, CSLA02, AT3G52870, AT5G19840, AT5G48460, CSLA10, AT1G63570,
AOR, FdC2, HEMA2, AT4G15640, AT5G38190, AT1G48510, AT4G32785, AT2G43740, AT2G20110, ST4A, AT2G46550, AT3G48440, AT5G45000, PIR121, AT4G31351, LCR41, AT3G26616, AT1G67130, AT4G06613, AT5G47250, TRN1, AT4G14920, WRKY7, AT3G04960, MGP2,
AT5G28288, AT1G30280, AT5G19190, SWEETIE, AT2G24140, AT5G37960, AT3G58230, AT1G53705, AT5G49525, CLE14, AT1G12100, AT5G08460, AT1G09932, AT4G22290, AT3G08930, AT3G42794, RING1B, AT2G21690, AT5G38200, AT2G26940, AT5G03495, CDPMEK, AT5G28420, AT3G50010, AT2G47630,
AT1G33030, AT1G74150, AT4G15970, AT5G35420, AT2G40560, AT1G72690, AT1G78200, UGT84A3, AT2G41570, BOP1, AT4G07550, AT3G13680, MYB59, AT5G48175, AT1G51130, AT3G51070, BLT, ACA9, AT2G04047, SULTR1;1, AT1G54020, AT4G37553, AT1G07380, KT2, AT1G07480,
AT3G26265, AT2G13542, GSTU11, AT5G26190, AT3G10526, IRX14, AT3G49160, AT4G15715, AT5G35356, AT3G42203, M17, AT4G26095, GLTP2, AT4G14548, RABG3A, EXO70A1, THE1, AT4G06529, AT1G46336, QRT3, AT5G61550, ABCG10, LCR30, AT5G51530, AT5G43390,
AT1G52696, MYB66, CLE17, LAC12, AT5G52390, SDH6, NST1, MLO14, AT2G39782, AT1G43810, AT3G27550, bZIP52, AT3G44240, CASP, OASC, PBE1, CAX4, AT5G35860, AT2G05330, AT5G31804, GlcNAc1pUT1, FRD3, MIR865, AT4G21366, AGP5,
AAE15, AT2G13975, AT3G43170, AT5G10650, AT2G04033, AT2G13450, AT1G11125, AT2G39390, FTSH1, PANC, AT4G07747, DAG2, SS3, CSLC12, ARCK1, AT2G17830, AT3G29773, GLC, AT3G10120, AT4G02540, AT2G44200, AT5G47928, AT5G07330, CALS1, KICP-02,
GG1, AT1G38710, AT1G64290, AT4G07950, AT3G56275, AT5G17725, BCE2, EXPA8, AT5G47510, AT4G03732, IPT2, MAK10, SEC1A, EDA40, JAZ7, TPS4, AT4G28564, AT5G26630, AT5G30428, PEPC1, AT5G11070, AT1G60120, STRS2, LCV2, GATA23,
AT1G61350, BPM6, AT1G52630, AT1G63110, AT5G45240, AT5G47160, LTP, AT3G66654, AT4G01985, RR13, AT3G63460, AT3G42140, AT5G01300, ARA12, AT5G13880, AT2G01818, ACLA-3, mMDH2, AP4.3A, TOC159, CYCA2;4, AT1G31983, AT4G01760, AT5G25860, SAM-2,
AT5G38340, AT5G38285, GTC2, AT3G32904, AT4G20820, AT1G79720, AT4G06525, AT5G26300, AT3G62080, RAP2.7, AT3G20350, GRP17, AT4G11211, AT1G74840, AT3G23900, BHLH92, SYD, ChlAKR, CKA1, AT5G15845, UBC27, AT3G58020, AT5G12440, AT2G15800, HOL1,
AT5G24210, AT4G14403, AT2G36485, AT3G12950, AT5G59740, AT3G56580, CYCD1;1, LPPepsilon1, AT1G43723, AT1G11090, AT3G19508, AT5G20045, SHT, AT1G24000, RTFL5, NCED5, AT3G03430, AT1G30830, GA2OX2, UGT85A1, AT5G18850, PMEAMT, AT1G77020, NAC005, PBB2,
HVA22C, AT5G46970, AT3G30147, AT4G00530, AT1G60310, AT1G15770, AT1G64330, AT1G80220, NAT12, AT2G13380, AT5G38550, AT3G02370, HA8, FRS4, AT3G29762, KNAT4, AT1G71866, LOV1, AT2G28920, AT1G26450, ACS9, AT2G28970, RALFL9, AT2G29810, SR1,
AT5G33410, PRP39-2, AT1G77280, MAKR5, AT1G09040, AT4G30020, AT2G10980, HSP60, AT5G36090, JAG, FAF4, FRS10, AT1G71070, LOG2, AT3G29570, AT2G44920, AT2G10430, AT4G38480, CRR7, AT2G24960, AT4G36010, GRIK2, RHS13, AT4G08645, ADR1-L2,
OVA6, AT3G14880, AT5G35935, AT3G49610, AT3G16565, CTR1, AT1G10300, EFR, ERF13, AT2G06845, AT3G46700, AT2G13128, AT5G06830, PIP, AT5G24940, AT1G20530, AT1G80200, AT1G12423, AT4G03120, AT1G70470, RTFL7, AT3G61390, SRF6, AT3G54130, AT4G29070,
AL6, AT4G10980, AT4G04580, AT5G66070, CLE44, AT2G44760, AT3G60170, CRF3, AT2G15320, AT2G36220, MC9, AT1G67365, AT4G03823, AT1G31050, PGL1, AT1G33709, EXLB1, AT5G49050, SPS2F, AT5G11560, HAT2, AT3G47250, AT5G10040, AT1G69280, AT1G62305,
AT5G42223, AT4G09090, AT3G27027, MIR394b, TTN5, MUM2, SRF7, AT1G66510, HCHIB, emb2170, AT1G23440, DECOY, MAX2, AT2G42330, SC3, AT5G33070, AT4G16610, ETFQO, NAC049, AT5G20030, AT3G07210, PKR2, AT5G47830, AT3G22020, APG2,
ARF18, AT4G27340, CLL2, AT3G60960, AT5G49370, AT1G63720, ZW2, HAK5, AT5G41710, AT3G29618, AT4G13200, BKI1, AT1G54955, MYB122, AT1G76190, GSL09, AT3G57970, LCR60, AT3G59210, OPT9, AT1G52490, AT1G67350, AT5G62420, PDV2, AT4G06609,
ICS2, AT3G16940, AT2G19650, AT3G24360, AT5G44150, TFL2, AT2G22807, AT1G01390, AT5G14790, AT1G64360, MOS14, AT2G05715, AT5G60966, AT1G49570, OPT3, AT5G45640, AT3G60238, GTR2, AT1G62210, AT5G03850, LCR, COP1, SNAP30, MES15, AT5G15520,
AT1G54095, ABCD2, AT3G26380, AT5G60650, AT3G21300, AT3G26470, MYB97, AT1G64195, AT2G28150, AT1G74440, AT3G49810, AT2G16240, AT3G58960, AT4G23432, AT3G28530, AT3G28855, AT5G48130, OVA2, SVP, AT2G13990, AT2G13350, AT5G28180, AT1G36790, AT2G46250, AT4G34220,
AT4G28703, AT3G02242, AT4G13690, HDA15, AT1G73630, AT1G48170, AT5G16420, ATL63, AT2G35920, AT3G24750, AT5G24318, LCR31, SAP5, BPC1, PATL2, ACP2, AT5G41740, AT3G05500, AT1G33900, AT5G63340, AT4G25400, AT3G12910, WNK1, LBD11, AT4G17620,
AT5G56890, AT4G37180, PFA-DSP1, AT3G17260, TMT3, AT1G53370, AT5G52680, UGT72B3, GSTF10, AT2G25120, AT3G60965, AT4G11970, AT3G11960, AT3G60590, AT1G51980, MSRB1, HA2, TRH1, AT3G59765, AT3G44410, AT5G58930, TRFL10, AT1G35900, AT5G18590, emb1974,
IAA8, MGH3, AT5G19970, AT1G66490, SWEET4, AT1G58561, AT2G38350, AT3G46990, AT1G33600, AT5G02610, NLP7, AT1G26798, DOF6, AT2G11910, AT3G43572, AT5G29075, RTFL21, CA2, SQE6, FAF1, ROPGEF9, AT3G22770, SRT1, AT1G66100, AT5G17340,
OFP2, AT1G48290, AT5G42420, AT4G16150, AT1G21945, AT2G18010, AT3G42940, AT2G15345, AT3G58975, AT5G03320, AT1G03340, AT3G30230, VIK, AT2G42660, LPA19, AT5G22730, NRAMP1, AT1G74580, AT2G26730, GLR2.9, AT5G22930, NPR1, AAE12, AT4G18150, AT3G23700,
AT4G31140, AT3G60286, AT3G42806, AT4G16750, AT1G15630, SK4, AT5G40155, AT1G56390, RRTF1, AT3G15578, AT4G25770, TADA, AT1G61330, AT5G01320, AT4G15160, SK3, AT3G30510, AT5G55750, MYB11, ASG5, AT1G67325, SUP, AT3G60690, AT5G24180, AT2G28580,
AT3G02250, AT4G25225, AT1G43820, AT3G26782, ABCG16, AT2G43660, AT5G22970, AT4G16230, AT1G14345, NOI, AT3G30714, AT-IE, YAK1, AT5G45470, UCL1, ATSYTF, AT1G48980, UBQ8, AT4G14480, AT1G74055, PTAC14, HAT22, AT3G53600, AT4G10390, RL6,
AT4G03800, AMSH1, GSTU9, AT3G61410, AT5G37880, TBL22, AT5G07710, AT5G53570, GXM3, PARP2, BBX13, ATG8E, ABCI11, AT5G45280, AT4G26385, AT4G02055, NAT8, AT3G58000, AT2G16300, RAC2, PHYC, AT2G34290, RECQ4A, AT3G24460, AT3G27330,
AT2G35859, AT3G12050, iqd21, AT4G21215, AT5G10130, AT2G16900, MIR166b, AT1G04040, AT1G27461, MIR416, AT5G56830, SPL5, CYP88A3, AT3G22520, AT1G72210, RSL1, AT5G14840, GTE6, AT1G54240, HAB1, AT3G15250, AT3G53590, AT4G21630, AT5G34852, AT5G38010,
MFDX2, AT5G14530, AT1G24060, TMT2, AT3G45080, UPB1, CUL1, AT5G39520, AT2G05087, AT3G05160, PROPEP4, PERK15, AT2G34585, ATHM3, AT5G48560, AL3, AT5G53820, AT5G42677, ISA3, AT2G21172, AT5G34800, MCT1, NSF, AT1G67105, SCAB1,
AGG3, AT3G54740, AT5G44572, AT1G45180, AT4G06748, DL3, AT5G46190, AT3G23680, SPDS3, NRPC2, AT1G10820, AT5G33421, Iqd4, AT3G05230, GLR2.7, AT5G63230, AT1G52140, AT1G70390, LCR16, XTH10, TPPE, TBL7, AT3G21390, AT5G45113, AT3G33187,
AT4G33900, AT3G56180, AT1G49420, AT3G13010, AT1G18290, AT2G02795, MYB99, AT5G47540, AT1G31250, AT1G12490, AT1G76070, AT5G67490, ATMPK8, AT2G15750, AT1G30200, AT3G46810, TRM11, ARO4, MAD2, AT1G51820, AT4G10150, AT4G09587, LOX4, AT2G28710, AT2G06020,
AT5G14470, WRKY18, DWF4, NRT1.5, MAP65-7, AT4G35360, AT1G68670, PHT4;3, AT3G21620, TLP10, AT1G55360, mtLPD2, AT5G10950, AT4G36560, RSH2, AT2G39130, AT1G33680, AT3G04500, AT3G45330, AT4G13990, XND1, WRKY62, PP2C52, AT3G59440, HCF208,
ckl5, KUP10, VCL1, AT1G63410, AT2G26511, AT2G41890, AT2G03790, AT3G27325, KAN3, AT5G24680, AT4G12060, LUP5, AT5G25270, AT4G35750, AT2G37110, AT1G06580, ANAC087, AT3G50400, AT1G36980, AT1G36200, AT1G29660, AT3G50640, AT1G58590, AGL36, AT1G49750,
AT5G46710, LCR15, FLS1, ILL6, TCP5, ATB BETA, CYCD3;2, AT5G39330, AT3G54080, AT1G50670, ATE1, AT4G36925, AT4G08540, AT1G05060, CYP707A3, AT3G15870, AT2G14990, AT5G26680, DCL4, UBC11, AT1G11710, AT1G09660, AT2G36630, AT1G80060, GGP1,
GTR1, AT2G47020, AT5G64710, AT3G55890, MUB1, CYP97B3, AT3G09010, AT3G32180, AT3G44716, AT2G47960, ABP1, TPS10, AT3G28270, AT2G31670, FAS1, AT5G48220, AT5G51930, AT3G02750, MIF1, UPL7, TIM17-2, AT1G30030, FRO1, AT2G37420, SNOR105,
AT5G15790, CKX6, AT2G44830, SR, EXPA13, AT3G13980, AT4G01516, RRC1, AT1G51538, AT1G56030, AT1G28090, ANNAT4, AT2G30020, AT2G18590, HWS, AT4G35530, AT1G01930, AT1G43300, AT5G12310, RPH1, AT4G16870, AT3G28295, AT3G22040, AT2G46780, AT5G18005,
AZI1, AT2G47500, BON1, Tic32-IVa, AT1G07300, PDLP3, AT1G72340, SCPL45, CYCD5;1, AT2G10300, AT1G68526, AT2G13720, AT5G07800, CPUORF7, AT5G33251, AT2G18910, AT3G44755, AT3G45390, AT3G28710, GRV2, AT1G67210, WRKY28, AT1G23130, LBD4, PEX3-1

Transcription factor: DOF4.5 (AT4G21080)
